# PMC4906788 F2

Organism: Homo sapiens
Source: Enrichr library PFOCR Pathways 2023
Set type: genes read from a pathway figure of a published paper
Resource: https://pfocr.wikipathways.org/

Genes (12):
- BAMBI (BMP and activin membrane bound inhibitor)
- BMPR2 (bone morphogenetic protein receptor type 2)
- E2F4 (E2F transcription factor 4)
- FST (follistatin)
- IFNG (interferon gamma)
- LTBP1 (latent transforming growth factor beta binding protein 1)
- NODAL (nodal growth differentiation factor)
- SMAD2 (SMAD family member 2)
- SMAD3 (SMAD family member 3)
- SMAD4 (SMAD family member 4)
- THBS1 (thrombospondin 1)
- TNF (tumor necrosis factor)

Study: PMC4906788
